Transcription factor: SNAPC4 (small nuclear RNA activating complex polypeptide 4)
Species: Homo sapiens
Database: ChEA3 tissue library, osteoblast
Content: genes co-expressed with the factor in samples of this tissue

Co-expressed genes (300):
TMEM86B DOK3 PXN KLHL17 ACADVL PPFIA4 PRSS53 PPP1R16A WDR90 INPP5E SRPK3 RTKN MPP3 NAA40 UNC119 SUGP2 TYK2 ZNF335 KDM2A CAPN15 UBE2O KDM4B TMEM94 ANKZF1 REC8
PFKL MNMIP1 BRD9 POLR2A AGER RALGDS TNK2 TNPO2 CENPT NLGN2 FCHSD1 CLK2 MAPK7 INPPL1 POM121C POM121 SPG7 CCDC188 WSB1 MAPK8IP3 AKAP17A NEURL4 MYO18A ASB16 TAOK2
CCDC74B NDOR1 SPPL2B ARHGAP33 PPP4R1L KMT2B FGFR1 TTC31 BAZ2A SEC61A2 GGA3 C20orf204 TAF1C KRTCAP3 TUBG2 CNTROB SH2B2 ZDHHC8 MIEF2 SMG6 PRDM8 NPEPPS PLXNB3 CLASRP NCKIPSD
LZTS2 SETD1A ASXL1 ENO3 RP4-583P15.15 CABIN1 DPP9 LIME1 RHBDF1 TENT4A RTEL1-TNFRSF6B IKBKB FBXL19 GIGYF1 DRC4 GDPD3 PCSK4 TMEM259 EP400 SLC16A3 RHOT2 ATXN2L GPSM1 PIEZO1 FAM193B
ACIN1 DENND4B FBRS AFDN CLK3 MRI1 TSHZ3 ZNF337 TEPSIN HNRNPH1 PCNX3 MED15 SRRT TMEM198 ZFYVE27 BCKDK FAM229A GNB3 ATP2A3 LENG8 PRKRIP1 DNMBP LRRC14 MBOAT7 HOXA3
ADGRG6 MSH5-SAPCD1 MINK1 EDC4 LCAT VWA1 HOXA9 SRRM2 HDAC10 ACAP3 ROBO4 SEMA4B IL18BP FBRSL1 DDX39B RHBDL1 POLG TBC1D9B SAP25 ANAPC2 LY6G5B GBA2 VARS2 PPIL2 SNRNP70
RP11-574K11.31 HOXA5 ULK1 ARFGAP1 ZMIZ2 RP11-384K6.6 PAQR6 LLGL1 TPBG MFSD12 SLC9A1 CC2D1A SIRT7 MC1R NISCH MATCAP1 ZMYM3 GGA1 STX1B LOC440461 AGAP3 POLM TBC1D3L CACTIN INTS1
RECQL5 PTPRF PLXNB2 KHNYN PLXNA3 ELFN2 TJAP1 CRMP1 PARP16 DDX11 DDX41 LRP5L DMAP1 PARP3 C12orf42 RNF31 HOXA4 ABCF3 SKIC2 CDAN1 CORO6 FAM156A C21orf58 KDM3A RNF215
PHF12 PROSER3 UPF1 RP11-468E2.4 FAM234B PHF1 TP53I13 CEP170B NBEAL2 GTF2IP20 RUNX1 SLC4A3 PLCG1 KRABD3 DIP2A ZNF274 KMT5C KIAA2013 ARTN ZNF276 CCDC14 EME2 GRIPAP1 AMPD2 DGKQ
SLC75A1 P2RY11 DOCK6 PKP3 MAN2C1 TRIM46 FLNC POMT1 FBXL6 LFNG NCOR2 ZNF692 TCAP STK11IP DDX12P ARHGEF1 TBC1D24 SLC25A42 MAMDC4 N4BP3 AGAP5 PACS1 PCNT NFATC2IP PBX2
SAMD4B SLC16A2 HOXA2 LRCH4 NBPF8 GAK SH2B1 JAKMIP1 TMEM88 ZNF212 HGS PRKY TRPV1 GPR173 SMARCD3 STX4 SLC17A9 CYTH1 SLN ACVR1B FOXH1 ATG16L2 ECM1 PRDM1 MYPN
VPS9D1 TSC2 AKR7A3 SEC24C SEMA7A TM9SF4 CPSF7 CFAP96 ZNF316 EPN2 VAMP1 MBD1 CACNB1 CYBC1 PLEC ATP2A1 YJEFN3 VAV2 VSIG2 LDHA MOGS ZBED10P RNF123 GCKR PI4KAP2
